Transcription factor: ZNF343 (zinc finger protein 343)
Species: Homo sapiens
Database: ChEA3 tissue library, heart
Content: genes co-expressed with the factor in samples of this tissue

Co-expressed genes (300):
RIC1 CHM BLTP2 ZNF79 ZNF45 ZNF225 ZSCAN20 TANK ZNF410 KRABD4 LSG1 USP40 CDC27 ZNF2 PPFIA1 PHLPP2 RELCH ZNF879 ZNF140 ZNF133 NDST2 TAF2 UHRF2 MAST3 MAP4K5
ATP2C1 ZNF570 IRAK4 KIF13B RBBP5 MCM9 PARP4 ZNF487 AKT3 ZNF846 GOSR2 ZNF229 RABGEF1 UTP25 SLC25A32 TTC13 ANKFY1 ZNF224 RAB22A WDR47 KLHL5 NCAPD3 ZNF263 TEP1 TYW1
RECQL METTL6 CDC42SE1 CEP170 GABPB1 NEK11 FAS ELMO2 TMEM44 WASHC5 DHX57 HTR7P1 AP3B1 ATF6 DENND6A PKP4 ENDOV ZNF197 PPP4R1L CUL9 AKAP10 SETD4 JRKL SNIP1 ZNF275
SLC71A2 SPTY2D1 NSUN6 ZNF699 ZNF790 ZBTB1 TK2 MFAP3 ZNF333 AREL1 NFKB1 MED23 TCP11L1 RP11-488L18.4 ZNF565 EIF2AK3 ZBTB35 KLHL27 ELP3 KLHL18 ABCB9 ZFP1 ZNF700 APPL2 TRIM4
BCL10 GLG1 WRN TBC1D5 SKIC3 DCLRE1C CTNS UBE3C APBB2 SPTLC2 TIAL1 SPAG9 JAM3 RNF111 AIRIM RP2 CEP164 ELOA PIWIL4 WDR70 DHX29 NDEL1 GON4L STXBP5 MIA2
ZNF420 SPIDR GFOD2 RNF6 PRDM4 ZDHHC20 TUBGCP5 SMG8 ATL3 ZNF354C PLA2R1 ZNF221 PIGB C22orf23 NOL8 ZKSCAN5 IWS1 NSMAF ZNF773 TTC5 ZNF569 SLC16A4 TMEM181 AP4E1 ZNF573
MNT ZNF250 COG7 CDK13 SLC24A1 ATP6V0A1 SESTD1 WHAMM DNMBP SUSD1 CAPRIN2 TMEM234 DCTN5 ARNT COPB1 TIGD6 TTC21A ZNF75D MORC3 MDM2 ZNF18 B3GALNT2 FAM13B EHBP1 MIA3
DNAJC13 ZNF561 TRAPPC10 TMF1 METTL15 CASP4 BIVM-ERCC5 ZNF304 PPP1R21 ANXA4 UGGT1 TBC1D23 PIGG PDCD6 LEMD3 PAK3 PARN EDRF1 AMMECR1L FAM114A2 TBC1D2B ZNF235 DNAJC16 ZNF558 POLR1B
FBXL2 HELQ FAM204A RAD52 BTN2A3P RP11-632K20.7 APPBP2 NAALADL2 FKTN COG8 ZNF433 STX6 ASAP2 TTC21B ZNF717 ARB2A FARP2 NEMP2 ABRAXAS1 ZNF841 HDX LUZP1 NVL RNF135 ZNF14
RPS6KC1 UNC119B RAPH1 GPATCH2L SLC30A7 PIK3C3 OAT CBLL1 DUSP11 MIER3 SATB2 DYNC1LI2 ZNF135 TIMM10B DCAF1 POFUT1 COG3 THUMPD2 SLFN12 RPTOR TTC12 RIGI RBM19 ARHGEF7 ZNF234
ARHGEF10 ANKRD44 HSPA13 NTNG2 ZNF28 SLC9A7 GNB4 DHX40 ZNF621 NSF SMG6 LL22NC03-80A10.6 ZNF791 MORC2 MTMR12 IL10RB ZNF37A ZSCAN32 CDC40 FAF2 RP11-507K12.1 ITGA10 USP45 ZMYM4 ZNF317
NECAP2 SMURF1 MINDY4 LRRC27 MILR1 STX17 BET1 ARID5B NOP14 MYNN CCDC18 HSD17B12 CHUK TENT4A ZNF563 CASP7 GALNT11 MBTPS1 SLC25A16 PTRH2 ATF2 HDAC8 EFHC1 TBCE WDR44
